Transcription factor: SIRT1 (sirtuin 1)
Species: Homo sapiens
Database: TransmiR v3, literature

Repressed microRNAs (3):
- hsa-mir-34a: feedback loop; PMID 23658738
- hsa-mir-424: PMID 23724129
- hsa-mir-503: PMID 23724129
